# Squamous Cell Carcinoma, Sinonasal

Organism: Homo sapiens
Source: miEAA, HMDD precursor

microRNAs (3):
hsa-mir-21, hsa-mir-34a, hsa-mir-200c
